Organism: Xenopus tropicalis
Source: Gene Ontology annotations
Aspect: biological process
Evidence codes: IEA electronic annotation

Genes annotated directly: acts upstream of or within, IEA (4):
- tbk1 (TANK binding kinase 1)
- tlr3 (toll like receptor 3)
- mavs (mitochondrial antiviral signaling protein)
- ikbke (inhibitor of nuclear factor kappa B kinase subunit epsilon)

GO term: positive regulation of interferon-beta production
Any process that activates or increases the frequency, rate, or extent of interferon-beta production.
Identifier: GO:0032728
Synonyms: positive regulation of IFN-beta production; up regulation of interferon-beta production; up-regulation of interferon-beta production; upregulation of interferon-beta production
Parent terms: is a positive regulation of type I interferon production; is a regulation of interferon-beta production
Regulates: positively regulates interferon-beta production
